Organism: Homo sapiens
Source: Enrichr library BioPlanet 2019
Set type: genes taking part in a curated pathway
Resource: https://tripod.nih.gov/bioplanet/

Genes (139):
AKT1, AKT2, AKT3, ARAP1, ARAP2, ARFGAP1, ARFGAP3, ARHGAP1, ARHGAP4, ARHGAP5, ARHGAP6, ASAP1, ASAP2, BCL10, CALM1, CALM2, CALM3, CAMK2B, CARD11, CBL, CBLB, CBLC, CD247, CD28, CD3D,
CD3E, CD3G, CD4, CD40LG, CD8A, CD8B, CDC42, CDK4, CHN1, CHP1, CHP2, CHUK, CSF2, CTLA4, DLG1, ELK1, FOS, FYN, GRAP2, GRB2, GSK3B, HLA-DRA, HLA-DRB1, HRAS, ICOS,
IFNG, IKBKB, IKBKG, IL10, IL2, IL4, IL5, ITK, JUN, KRAS, LAT, LCK, LCP2, MALT1, MAP2K1, MAP2K2, MAP2K4, MAP2K7, MAP3K1, MAP3K14, MAP3K7, MAP3K8, MAPK1, MAPK11, MAPK12,
MAPK13, MAPK14, MAPK3, MAPK8, MAPK9, NCF2, NCK1, NCK2, NFAT5, NFATC1, NFATC2, NFATC3, NFATC4, NFKB1, NFKBIA, NFKBIB, NFKBIE, NRAS, PAK1, PAK2, PAK3, PAK4, PAK5, PAK6, PDCD1,
PDK1, PIK3CA, PIK3CB, PIK3CD, PIK3CG, PIK3R1, PIK3R2, PIK3R3, PIK3R5, PLCG1, PPP3CA, PPP3CB, PPP3CC, PPP3R1, PPP3R2, PRKCA, PRKCB, PRKCQ, PTPN6, PTPN7, PTPRC, RAC1, RAF1, RALBP1, RASA1,
RASGRP1, RELA, RHOA, SHC1, SOS1, SOS2, TEC, TNF, TRA, TRB, VAV1, VAV2, VAV3, ZAP70

Set: T cell receptor signaling pathway
